Organism: Mus musculus
Source: miEAA, miRTarBase mature

microRNAs (10):
- mmu-miR-1192
- mmu-miR-24-3p
- mmu-miR-466b-3p
- mmu-miR-466c-3p
- mmu-miR-466p-3p
- mmu-miR-495-3p
- mmu-miR-5098
- mmu-miR-5101
- mmu-miR-592-5p
- mmu-miR-669n

microRNA set: Nrxn3
